# GO0048306 calcium dependent protein binding

Organism: Mus musculus
Source: miEAA, miRWalk GO mature

microRNAs (21):
- mmu-miR-124-3p
- mmu-miR-136-5p
- mmu-miR-149-5p
- mmu-miR-15a-5p
- mmu-miR-17-5p
- mmu-miR-181a-5p
- mmu-miR-190a-5p
- mmu-miR-19b-3p
- mmu-miR-1a-3p
- mmu-miR-24-3p
- mmu-miR-26a-5p
- mmu-miR-297a-5p
- mmu-miR-301b-3p
- mmu-miR-30e-5p
- mmu-miR-324-3p
- mmu-miR-340-5p
- mmu-miR-34b-5p
- mmu-miR-541-5p
- mmu-miR-758-3p
- mmu-miR-7b-5p
- mmu-miR-9-5p
